synaptic vesicle lumen acidification
Caenorhabditis elegans, Gene Ontology annotations

The acidification of the synaptic vesicle lumen via transport of protons into the vesicle. The resulting electrochemical gradient powers neurotransmitter loading.

Identifier: GO:0097401
Synonyms: synaptic vesicle lumen pH reduction; synaptic vesicle proton loading
Parent terms: is a establishment of localization in cell; is a neuron cellular homeostasis; is a proton transmembrane transport; part of synaptic vesicle maturation; part of synaptic vesicle cycle
Aspect: biological process
Evidence codes: IBA biological aspect of ancestor

Genes annotated directly (1):
- vha-10 (putative V-type proton ATPase subunit G): involved in, IBA
